Organism: Homo sapiens
Source: miEAA, miRPathDB GO Biological process mature

microRNAs (210):
hsa-let-7f-2-3p, hsa-miR-27a-3p, hsa-miR-126-3p, hsa-miR-582-5p, hsa-miR-30b-5p, hsa-miR-34a-3p, hsa-miR-149-5p, hsa-miR-3611, hsa-miR-199b-5p, hsa-miR-451a, hsa-miR-1260b, hsa-miR-424-5p, hsa-miR-548e-5p, hsa-miR-615-3p, hsa-miR-1185-2-3p, hsa-miR-3064-5p, hsa-miR-29b-3p, hsa-miR-20a-5p, hsa-miR-1296-5p, hsa-miR-4318, hsa-miR-130b-3p, hsa-miR-503-5p, hsa-miR-6824-5p, hsa-miR-505-3p, hsa-miR-101-3p,
hsa-miR-31-5p, hsa-miR-199a-5p, hsa-miR-223-3p, hsa-miR-302a-5p, hsa-miR-103a-3p, hsa-miR-143-3p, hsa-miR-30c-5p, hsa-miR-17-3p, hsa-miR-21-5p, hsa-miR-524-5p, hsa-miR-518a-3p, hsa-miR-6800-5p, hsa-miR-22-3p, hsa-miR-93-5p, hsa-miR-25-3p, hsa-miR-5681b, hsa-miR-221-3p, hsa-miR-10a-3p, hsa-miR-196a-5p, hsa-miR-4791, hsa-miR-548c-3p, hsa-miR-96-5p, hsa-miR-6872-5p, hsa-miR-6805-5p, hsa-miR-206,
hsa-miR-4712-5p, hsa-miR-17-5p, hsa-miR-100-5p, hsa-miR-625-3p, hsa-miR-210-3p, hsa-miR-106a-5p, hsa-let-7b-5p, hsa-miR-140-5p, hsa-miR-29a-3p, hsa-miR-23b-3p, hsa-miR-766-3p, hsa-miR-10a-5p, hsa-miR-494-3p, hsa-miR-181a-5p, hsa-miR-125a-5p, hsa-miR-198, hsa-miR-4526, hsa-miR-301b-3p, hsa-miR-106b-5p, hsa-miR-320b, hsa-miR-1297, hsa-miR-320c, hsa-miR-31-3p, hsa-miR-19b-3p, hsa-miR-92b-3p,
hsa-miR-27b-3p, hsa-miR-215-5p, hsa-miR-200c-3p, hsa-miR-877-3p, hsa-miR-185-5p, hsa-let-7e-5p, hsa-miR-340-5p, hsa-miR-34a-5p, hsa-miR-30e-5p, hsa-miR-4262, hsa-miR-92a-3p, hsa-miR-125b-5p, hsa-miR-331-3p, hsa-miR-491-5p, hsa-miR-300, hsa-miR-324-5p, hsa-miR-652-3p, hsa-miR-212-3p, hsa-miR-505-5p, hsa-miR-141-3p, hsa-miR-33a-5p, hsa-miR-3158-5p, hsa-miR-3191-5p, hsa-miR-107, hsa-miR-19a-3p,
hsa-miR-4666a-3p, hsa-miR-378a-3p, hsa-miR-1184, hsa-miR-361-5p, hsa-miR-148a-3p, hsa-miR-20b-5p, hsa-miR-3973, hsa-miR-3201, hsa-miR-6881-5p, hsa-miR-4278, hsa-miR-98-5p, hsa-miR-29c-3p, hsa-miR-30d-5p, hsa-miR-6076, hsa-miR-130a-3p, hsa-miR-484, hsa-miR-222-3p, hsa-miR-381-3p, hsa-miR-495-3p, hsa-miR-9-5p, hsa-miR-152-3p, hsa-miR-6797-3p, hsa-let-7a-3p, hsa-miR-454-3p, hsa-miR-133b,
hsa-miR-92a-2-5p, hsa-miR-128-3p, hsa-miR-183-5p, hsa-miR-196b-5p, hsa-miR-4447, hsa-miR-1179, hsa-miR-943, hsa-miR-935, hsa-miR-218-5p, hsa-miR-548at-5p, hsa-miR-6789-5p, hsa-miR-4465, hsa-miR-181c-5p, hsa-miR-92a-1-5p, hsa-miR-367-3p, hsa-miR-892b, hsa-miR-425-5p, hsa-miR-145-5p, hsa-let-7a-5p, hsa-miR-138-5p, hsa-miR-497-5p, hsa-miR-4295, hsa-miR-181b-5p, hsa-miR-675-5p, hsa-miR-561-3p,
hsa-miR-339-3p, hsa-miR-6838-5p, hsa-miR-144-3p, hsa-miR-1185-1-3p, hsa-miR-15b-5p, hsa-miR-342-3p, hsa-miR-24-3p, hsa-miR-324-3p, hsa-miR-3666, hsa-miR-488-5p, hsa-let-7c-5p, hsa-miR-10b-5p, hsa-miR-363-3p, hsa-miR-18a-5p, hsa-miR-30a-5p, hsa-miR-3925-3p, hsa-miR-518c-3p, hsa-miR-34c-5p, hsa-miR-3660, hsa-miR-6504-5p, hsa-miR-23a-3p, hsa-miR-26a-5p, hsa-miR-15a-5p, hsa-miR-99a-5p, hsa-miR-200b-3p,
hsa-miR-32-5p, hsa-miR-9-3p, hsa-miR-429, hsa-miR-205-5p, hsa-miR-541-5p, hsa-let-7f-1-3p, hsa-miR-301a-3p, hsa-miR-1-3p, hsa-miR-106b-3p, hsa-miR-1197, hsa-miR-1255a, hsa-miR-195-5p, hsa-miR-4678, hsa-miR-181d-5p, hsa-miR-6826-5p, hsa-miR-425-3p, hsa-miR-4472, hsa-miR-193b-3p, hsa-miR-186-5p, hsa-miR-203a-3p, hsa-miR-155-5p, hsa-miR-646, hsa-miR-200a-3p, hsa-miR-1229-3p, hsa-miR-7844-5p,
hsa-miR-197-3p, hsa-miR-423-3p, hsa-miR-342-5p, hsa-let-7b-3p, hsa-miR-1255b-5p, hsa-miR-296-3p, hsa-miR-191-5p, hsa-miR-744-5p, hsa-miR-98-3p, hsa-miR-518d-3p

microRNA set: cellular metabolic process
